# macropinosome

Organism: Rattus norvegicus
Source: Gene Ontology annotations
Aspect: cellular component
Evidence codes: IDA direct assay; IEA electronic annotation; ISO sequence orthology

A membrane-bounded, uncoated intracellular vesicle formed by the process of macropinocytosis.

Genes annotated directly (3):
- Anxa2 (annexin A2): located in, IDA PMID:19193640
- Carmil2 (capping protein regulator and myosin 1 linker 2): located in, ISO
- Clip1 (CAP-GLY domain containing linker protein 1): located in, ISO

Genes annotated directly: located in, IEA; ISO (5):
Carmil1 Appl1 Ankfy1 Mmp14 Appl2

Identifier: GO:0044354
Parent terms: is a pinosome
